# Glomerulosclerosis (disorder)

Organism: Homo sapiens
Source: Enrichr library DisGeNET
Set type: genes associated with a disease
Resource: https://www.disgenet.org

Genes (111):
NPHS2, ACE2, NOS3, ACTN4, APOL1, VEGFA, CLCN5, ELP1, OLR1, MIR205, KIF1B, NLRP3, RAC1, PLG, NF1, VHL, SLC5A4, SERPINB2, BCL2, CCL2, MAX, VCAN, MDH2, FH, IGFBP1,
SDHAF2, MIR29C, ROS1, CIB1, CDKN1C, TRPC6, VAMP8, ADM, ENTPD1, MIR192, PRRT2, TXNRD3, FN1, ALB, BLNK, SERPINE1, CIB2, MYH9, IL1B, APOC1, SDHC, SPP1, COL4A5, AGT, STAT6,
ENG, EDN1, RET, REN, GJA1, NPHS1, ACE, GH1, CCN2, AGTR1, SOS1, CDKN2A, IL4, ITGA2, TNC, PODXL, SLC5A2, SLC2A1, MLXIPL, SDHA, ATP6AP2, PLEKHA7, ICAM1, AGTR2, MMP13,
CDKN1B, SCARB2, COQ2, TMEM127, CCR2, RAP1B, MMRN1, RNLS, PPARG, IGAN1, SMAD7, TBX3, APOE, MUC1, ITGB4, BMP6, MMP1, MMP2, GNA12, TGFB1, IL6, EDA, KLK1, MYOC, TNF,
IGHA1, MAT2B, MMP9, HGF, CD2AP, PLEC, FAH, SDHD, KDR, SDHB, MPV17
